Organism: Xenopus laevis
Source: Gene Ontology annotations
Aspect: molecular function
Evidence codes: IEA electronic annotation

Genes annotated directly: enables, IEA (6):
- brf1.L (BRF1 general transcription factor IIIB subunit L homeolog)
- brf2.L (BRF2 general transcription factor IIIB subunit L homeolog)
- btaf1.L (B-TFIID TATA-box binding protein associated factor 1 L homeolog)
- gtf2b.L (general transcription factor 2B L homeolog)
- gtf2b.S (general transcription factor 2B S homeolog)
- taf1.L (TATA-box binding protein associated factor 1 L homeolog)

GO term: TBP-class protein binding
Binding to a member of the class of TATA-binding proteins (TBP), including any of the TBP-related factors (TRFs).
Identifier: GO:0017025
Parent terms: is a general transcription initiation factor binding
